Gene set: Properdin deficiency
Species: Homo sapiens
Database: Enrichr library Rare Diseases AutoRIF ARCHS4 Predictions
Set type: genes associated with a disease
Resource: https://amp.pharm.mssm.edu/geneshot/

Genes (200):
CFHR2, SLC10A1, FGA, RBP5, CFB, OIT3, MST1, A1CF, UGT1A4, KNG1, AOX1, PON1, C1RL, SDS, ARG1, GLYCTK, FGL1, UGT2B4, ADH6, CYP2D6, PLG, HGD, SAA4, VNN1, ACSM2A,
HSD17B6, SLC38A3, CYP2A6, UGT2B15, DPYS, ADH1A, APOC1, C8B, TMEM176A, FCN2, ASL, SERPINF2, FTCD, AZGP1P1, FCN3, UGT2B10, H6PD, RP11-35N6.6, PCK1, CYP4F3, POR, ITIH1, APOC4-APOC2, F12, NR1H4,
ALB, GJB1, TMPRSS6, F11, UROC1, ACAA1, APOC2, C4BPA, NAT2, HGFAC, HAO1, ASGR2, ABCG5, ACSM2B, HPX, G6PC1, AGXT2, ABCB11, C4A, SERPINC1, ORM1, C1R, CFHR3, MAT1A, ORM2,
MBL2, F9, HPD, UGT2B7, AKR1C4, OTC, CYP2C8, HP, CYP2E1, ADH4, CFH, APOH, CES1, A1BG, GCKR, ANG, CYP8B1, SLC22A1, VTN, SLC22A10, C4B, HAO2, CYP4F2, FMO5, CFI,
CYP2C18, GNMT, PRODH2, APCS, ACOT12, SLC27A2, SEC16B, ALDH4A1, FMO3, LRG1, ITIH4, ITIH3, CFHR1, AMDHD1, SLC28A1, FETUB, RGN, CYP4A22, SLC2A2, TF, F7, F2, CP, DMGDH, APOF,
C2, ACSM5, F5, CYP2C19, C8A, C6, EPHX1, ADH1C, TMT1A, APOC4, LPA, SERPINA11, CFHR5, AGXT, ADH1B, C9, HPN, BHMT, C3P1, RP4-608O15.3, C1S, APOA5, SERPINA4, AFM, GYS2,
UGT1A3, FGG, SERPIND1, SERPINA10, APOC3, C3, C5, TAT, EHHADH, CPB2, GLYAT, FGB, ABCB4, TDO2, CYP2B6, UGT1A1, ABCG8, HPR, PGLYRP2, PAH, AMBP, BAAT, RARRES2, CYP4A11, IGFALS,
MTND4P20, SLC22A7, GLYATL1, PROC, SERPINA1, BHMT2, AGT, MASP2, SERPING1, ACOX2, F13B, SLC25A47, CFHR4, SLCO1B1, PLGLB2, AADAC, TFR2, INHBC, RP5-966M1.6, CYP2C9, GBP7, NR1I2, SULT2A1, ANGPTL3, HRG
